PQBP1
Homo sapiens, Enrichr library huMAP

Set type: proteins that physically interact with the named protein or belong to its complex
Resource: http://proteincomplexes.org/

Genes (11):
- CDC5L (cell division cycle 5 like)
- CPSF6 (cleavage and polyadenylation specific factor 6)
- PRPF3 (pre-mRNA processing factor 3)
- PRPF31 (pre-mRNA processing factor 31)
- PRPF8 (pre-mRNA processing factor 8)
- RBM22 (RNA binding motif protein 22)
- SART1 (spliceosome associated factor 1, recruiter of U4/U6.U5 tri-snRNP)
- SNRNP200 (small nuclear ribonucleoprotein U5 subunit 200)
- UBL5 (ubiquitin like 5)
- WBP11 (WW domain binding protein 11)
- WBP4 (WW domain binding protein 4)
